# immunodeficiency 91 and hyperinflammation

Organism: Homo sapiens
Source: GenCC gene-disease validity submissions

Genes (1):
- ZNFX1 (zinc finger NFX1-type containing 1): moderate (autosomal recessive, Ambry Genetics); strong (autosomal recessive, Labcorp Genetics (formerly Invitae)) PMID:28135719 PMID:28191890; strong (autosomal recessive, PanelApp Australia) PMID:33872655 PMID:33876776

Identifier: MONDO:0030491
